CSF1R (colony stimulating factor 1 receptor)
Homo sapiens, KEA3, PIPs library

Content: binding partners predicted by PIPs

Interacting proteins (201):
CSF2RB, FLT1, ARHGAP32, MTHFD1, RPS6KA2, CDC7, IL2RB, CASP3, CD22, TUBA4A, SNX2, SLA, VAV1, CRK, NMT1, INSR, TNKS2, MAP4K1, RYR2, CNN1, CD79A, RPS6KB1, PRKCZ, SOS2, FYN,
MST1R, KLK3, KHDRBS1, PLAUR, FASLG, ADAM15, PTPRF, STAT1, FANK1, LYN, CNTN1, CRKL, VEGFD, RASA1, CASP7, PIK3R2, BRAF, WASL, MS4A1, SKAP2, EGFR, JAK2, SORBS3, GRB10, PDGFRB,
CBLB, STAT6, AXL, SHC3, ITK, EGF, SPAST, EPHA8, KIT, TUBA1B, KRTAP10-8, CBLC, SHC2, HLA-A, THY1, TEK, MATK, STAT5B, GRAP, ZYX, IGHE, DOK1, HLA-F, PPP1R14A, TYRO3,
RAF1, FGFR1, CD247, CTNNB1, PLD2, CD2AP, TRPV4, FLT4, CD5, NCAM1, SH2B3, CBL, PRKCQ, CD4, SLAMF1, GNAI1, MTMR1, GNA14, TOM1L1, AQP2, CD19, SNCA, RPS6KA5, EPHA2, FRS3,
CSK, MAG, KDR, CNN3, PRKCE, ERBB2, IRS2, EPHA5, BCAR1, DOK3, ITGB4, EPHB2, TIMP2, ANKK1, LCP1, PTPN2, TGFBR2, CD28, DOK4, GNAI3, EPHA4, DAPK2, GRIN2B, TGFBR1, JUP,
SH2D1A, SNX15, SH3BP2, CD79B, FCER1G, PLCD1, ICAM3, HCLS1, EPHB3, YWHAB, HNRNPK, ATP2A2, AKAP12, TEC, CTPS1, CD36, CDK5, IGF1R, TYK2, CDK1, PTPRC, SOS1, PTPN11, CAV1, SHC1,
CTNND2, ZAP70, TXK, PIK3CG, LCP2, SASH1, PECAM1, CTLA4, STAT5A, EPS15, IRS1, SLC4A1, CD44, PDGFRA, SYK, STAG2, FGR, ACP1, MOS, EPOR, CTTN, IQGAP2, CASP8, CSH2, WAS,
TUBA3D, DAPP1, EPHA1, NEDD9, GRB2, CYTH1, SH3BP5, GRIN2A, EPHB4, BTK, SOCS1, WEE1, EVL, NRBP1, PLCG2, FCGR2A, GNA11, SH3KBP1, HCK, PIK3R1, MYL4, NCK2, PTPRE, NFKBIA, PTK2,
PTK2B
